Regulator: mmu-miR-135b-5p
Species: Mus musculus
Database: RegNetwork

Targets (718):
Tmed5, Med13, Dhodh, 1600012H06Rik, Hif1an, Bmpr1a, Dtd2, Pnma2, Ankrd52, Rictor, Slc44a5, Rap2a, Bzw2, Fermt2, Ncoa2, Gsk3b, Map6, Sema3a, Sp3, Bri3bp, Pim2, Med1, Arhgef4, Psd3, Lcorl,
Ctdsp2, Arhgap6, Grm4, Ado, Sp8, Eda, D630045J12Rik, Myoz2, Bcl11a, Ddah2, Septin3, Sertad2, Prlr, Hdac9, Glyctk, Ptprf, Pggt1b, Cplx1, Plxna4, Zfp654, Pfkfb4, Stmn4, Sec62, Syt2, Cttnbp2,
Elk4, Ube3c, Arrb2, Pde3a, Arcn1, Frmd4a, Robo1, Efna4, Lonrf1, Arfgef2, Klf4, Sptbn1, Srsf10, Ank3, Spata2, Ing4, Cadm3, Gabpb1, Elovl2, Zcchc14, Bzw1, Gm5458, Dcp1a, Setd5, Zbed4,
Tsc22d2, Uba3, Jak2, Runx1, Washc4, Lztfl1, Btaf1, Tsen54, Dcp2, Chmp4b, Clock, Slc39a13, Ttc14, Man2a1, Zbtb44, Vamp2, Tgfbr1, Nherf2, Luc7l3, Akr1a1, Sirt1, Dram2, Etv3, Kcns3, Sntb2,
Kif3b, Slc24a2, Scrt1, Psip1, Hprt1, Dgkh, Zkscan1, Nbea, Ccsap, Slc12a6, Rnf152, Pde7a, Actr3b, Jakmip2, Ptk2, Zfp385a, Krt35, Stk35, Zfp831, Foxn2, Caap1, Ikzf5, Ddx39a, Ubox5, Rbl1,
Creb5, Eif5a, Orc5, Tsn, Cul7, Lysmd2, Ergic2, Prdm16, Foxn3, Parn, Znrf3, Dbc1, Niban1, Magel2, Slc8a1, Aebp2, Tspan31, Trim2, Znrf1, Papola, Msx2, Slamf9, Nr3c2, Pik3cd, Cxcl12,
Hps5, Zfp292, Npat, Adcyap1, Qki, Ybx2, Esrra, Vldlr, St8sia3, Arhgef15, Slc6a5, Dvl2, Rock1, Gclc, Plb1, Magohb, Zswim4, Tab3, Mta3, Asxl2, Api5, B4galt5, Mras, Pard3, Itm2b,
Ggnbp2, Iqsec2, Vps13a, Ubl3, Mettl9, Slitrk6, Caln1, Josd1, Hmbox1, Elovl6, Bahcc1, Ntng1, Ints2, Sgms1, Gata3, Cramp1, Copa, Pcnx2, Arl6, Slamf8, Usp15, Ivl, Ccdc92b, Taf4, Clic4,
Tox4, Lrrc72, Rrbp1, Herc6, Mtdh, Stambp, Entpd1, Nol3, Smad5, Rtkn2, G6pc3, Cacna1e, Spock1, Pde8b, Mapk10, Wac, Nhsl1, Plcg1, Lmbrd2, Tbc1d30, Wapl, Trim36, Efnb2, Mrps25, Bsph1,
Ubqln3, Clvs2, Zfyve27, Phtf2, Rsbn1l, Gja1, N4bp2l1, Nucks1, Tmem9, Pik3r2, Adcy1, Prdm6, Snta1, Dync1li1, Txndc5, Golga7, Glrb, Hnrnpa3, Lrrfip1, Dppa3, Tex30, BC018507, Mogs, Clcn5, Myef2,
Cd40lg, Dyrk1a, Calcrl, Acvr1b, Txnip, Pde7b, Tlcd5, Peli3, Mbtd1, Ccl20, Tlk1, Gramd4, Atg14, Mob1b, Sv2b, Sh2d3c, Nckipsd, Mphosph9, Ssr1, Edem3, Wnt3, Cenpb, Phf20, Ilrun, Entpd7,
Kat6b, Adgra3, Zfp236, Usf3, Spag6, M6pr, Pitpnm2, Actr1b, Gpatch8, Spaca3, Hic2, Scn10a, Nfat5, Chst11, Rspo2, Tes, Tmem168, Neto2, Dock1, Cblb, Hbs1l, Olfml1, Shisa6, Nags, Phospho1,
Siah1a, Setbp1, Epha5, Dennd5b, Gas7, Anxa7, Rin2, Casd1, Extl2, Peli1, Erp44, Klhdc10, Lrrc63, Lgi1, Elk1, Impa1, Ppp1r12c, Rarb, Evi5, Hapln1, Mtus1, Crtam, Thrb, Slc16a6, Tor1aip1,
Bacc1, Limk2, Cadps2, Rybp, Abce1, Slc25a5, Ppil1, Kdm1b, Cdk16, Pakap, Sap18, Lect2, Slamf6, Pdp1, Fgd4, Btbd10, Arhgef6, Grik3, Cacna1d, Fzd1, Apmap, Txlng, Nectin1, Rnf26, Angptl2,
Vcan, Pitpnc1, Col4a3, Slc6a8, Rnf43, Igf2bp2, Otud7a, Usp13, Snrk, Fcrla, Pip4k2c, Septin8, Mypn, Bmper, Bace1, Ralgapb, Mtmr12, Neurod6, Fli1, Rab1b, Gdap1l1, Tnpo1, Kdm7a, Syt1, Atxn1l,
Arel1, Aff1, Slc4a1ap, Gm5420, Topors, Zdhhc16, Casz1, Atf3, Sub1, Skor1, Tarbp2, Ntaq1, Tspoap1, Lpgat1, Cops7a, Arhgef2, Rnf144a, Kcnj6, A230051N06Rik, Stat6, Pank3, Rbm24, Slf2, Csmd1, Hapstr1,
Il12a, Tssk2, Rbfox2, Ppp1cc, Zfp322a, Gcg, Rhoh, Mapkbp1, Tex36, Htr1a, Ski, Ccser2, Inpp4b, Pak5, Scn2a, Klf16, Uba6, Akt3, Asap1, Ranbp10, Scn2b, Col5a1, Il9, Lmntd1, Stab2,
Cplx2, Fam78b, Arhgef9, Negr1, Asph, Ildr2, Camk2g, Gsn, Zfp704, Rock2, Arhgef7, Kcnq5, Dyrk1b, Hmgxb3, Mapre2, Usp42, Sv2c, Hnrnpa1, Smarce1, Gulp1, Rps6kb1, Desi1, Rab19, Tmc2, Col8a1,
C80913, Zranb2, Wfdc21, Arhgap20, Zfp113, Agps, Zdhhc6, Fmn1, Frmpd4, Nptx1, Adra2a, Iqgap1, Sema5a, Ormdl2, Diras2, Atp2b2, Pde1a, Cytip, Dnajc8, Csnk2b, Mturn, Dip2c, Phlpp2, Rnf138, Shisa7,
Strap, Mb21d2, Ncoa4, Fut10, Mbd6, 1700018B24Rik, Sdcbp, Gnb3, Ubfd1, Lmcd1, Atp1b1, Adam22, Atp2b4, Khdrbs3, Btbd2, Jdp2, Cbx5, Plcb1, Arid4b, Clasp1, Ms4a6d, Eya1, Mtmr2, Map2k6, Stk38l,
Hcn2, Rnf185, Peds1, Slc5a7, Man1a, Rassf2, Pcdh15, Ankmy2, Fndc5, Trpc6, Phldb2, Ankrd40, Mppe1, Tle1, Ghsr, Zfp518a, Tet3, Bend3, Ccdc50, Csnk1g1, BC024659, Pdcl, Ndrg4, Arhgap11a, Zfp874b,
Wdr89, Mfhas1, Hif1a, Gopc, Nfxl1, Gpr21, Smchd1, Dtna, Pwwp2a, Upk1a, Slco5a1, Loricrin, Zbtb34, Spink4, Rbak, Ralbp1, Clcn3, Eloa, Pcyt1b, 4930523C07Rik, Zyg11b, Nr2e1, Dcun1d4, Dnttip1, Myt1l,
Zfp143, Lrrn1, Entpd4, Rab9b, Cep164, Cbfa2t2, Arhgap19, Ppp1r1c, Aplf, Ptprd, Setd7, Nf1, Msrb3, Hnrnpa2b1, Gpr158, Slc30a4, Rap1gds1, Rbx1, Cldn12, Dlg2, Krt33a, Smarcad1, Myo1c, Ywhag, Mon1a,
Myog, Camk1g, Pde1c, Dpf1, Prr16, Peli2, Dtwd1, Igf2bp1, Adamts9, Slc49a4, Rab39b, Slc7a11, Rps6ka5, Syncrip, Pcyt1a, Vps37c, Srsf3, Eif5, Pou2f3, Mier3, Nfam1, Selenok, Ldb2, Rorb, Kctd10,
Speer4d, Tbk1, Cadm4, Fkbp1a, Dnajb4, Syne1, Jade1, Nudt4, Rara, Ntrk2, Mat2a, Slc6a4, Foxj3, Nup153, Dcx, Spmip11, BC107364, Zeb2, Enpp3, Hoxa10, Nts, Lrp11, Slc4a8, Hace1, Dcst1,
Sec31a, Meis1, Ywhae, Gria3, Ythdf3, Dcaf10, Tcf7l2, Speer4a1, Washc5, 4931429P17Rik, Ltn1, Chchd3, Ccnd2, Prune2, Mylk2, Rrm2b, Ermp1, Epha7, Cic, Camta1, Snx18, 2310022B05Rik, Nefm, Agxt2, Cpd,
Trappc8, Lmtk2, Kctd1, Utp25, Zfp133-ps, Sprr2h, Slc4a4, Creg1, Elk3, Zkscan3, Coxfa4, Fut9, Ddx3x, Nrxn3, Nrp1, Tbl1xr1, Selenoh, Rapgef6, Pik3c2a, Lats2, Ppp6r3, Fcho2, Mmp16, Adcyap1r1, Frk,
Bsn, F730048M01Rik, Zfp362, Atp8a1, Bcl11b, Defb50, Pla2g4a, Net1, Lrrc69, Tbx4, Ssr2, Gabrb2, Trpm3, Snx12, Steep1, Zfp58, Ankrd55, Kmt5c, Rbm25, Mef2c, Flna, Mical2, Pde4a, Patl1, Chst3,
Bach1, Kcnab3, Zfp385b, Palmd, Psme4, Ldaf1, C2cd2, Trpm7, Ppp2r5c, Sp1, Pign, Rgl1, Chek1, Trim66, Syt3, Slc35f1, Cntnap1, Ccng2
